GO term: sensory organ precursor cell fate determination
Species: Drosophila melanogaster
Database: Gene Ontology annotations
Description: The process in which a cell becomes capable of differentiating autonomously into a sensory organ precursor cell regardless of its environment; upon determination, the cell fate cannot be reversed.
Identifier: GO:0016360
Synonyms: sense organ precursor cell fate determination
Parent terms: is a cell fate determination involved in pattern specification; part of sensory organ boundary specification
Aspect: biological process
Evidence codes: IDA direct assay; IEA electronic annotation; IMP mutant phenotype; TAS traceable author statement

Genes annotated directly (23):
- lz (lozenge): involved in, TAS PMID:15313555
- chm (chameau): involved in, IMP PMID:22412942
- CtBP (C-terminal Binding Protein): involved in, IMP PMID:18992810
- neur (neuralized): involved in, IMP PMID:10970873; IMP PMID:15829515; IDA PMID:26659188
- Rab11 (Rab11): involved in, IMP PMID:16137758
- Cul5 (Cullin 5): involved in, IMP PMID:15712282
- phyl (phyllopod): involved in, IMP PMID:11526076
- numb (numb): involved in, IDA PMID:26659188; IMP PMID:27466320
- nuf (nuclear fallout): involved in, IMP PMID:16137758
- N (Notch): involved in, IMP PMID:25155514
- uif (uninflatable): involved in, IMP PMID:25155514
- Su(H) (Suppressor of Hairless): involved in, IMP PMID:10673509; IMP PMID:12642500
- Tom (Twin of m4): involved in, IMP PMID:10603347
- ato (atonal): involved in, IDA PMID:10707972; IMP PMID:17709231; IEA
- cato (cousin of atonal): involved in, IEA
- l(2)gl (lethal (2) giant larvae): involved in, IMP PMID:27466320
- BobA (Brother of Bearded A): involved in, IMP PMID:10603347
- E(spl)m8-HLH (Enhancer of split m8, helix-loop-helix): involved in, IMP PMID:15975935
- klu (klumpfuss): involved in, IMP PMID:18831969
- amos (absent MD neurons and olfactory sensilla): involved in, IDA PMID:10707972; IMP PMID:17709231; IEA
- sens (senseless): involved in, IMP PMID:16554363
- H (Hairless): involved in, IMP PMID:15975935
- fz (frizzled): involved in, IMP PMID:11146626
